GO0051782 negative regulation of cell division
Mus musculus, miEAA, miRWalk GO mature

microRNAs (13):
mmu-miR-19b-3p mmu-miR-190a-5p mmu-miR-709 mmu-miR-9-5p mmu-miR-15a-5p mmu-miR-758-3p mmu-miR-149-5p mmu-miR-181a-5p mmu-miR-301b-3p mmu-miR-425-5p mmu-let-7c-5p mmu-miR-451a mmu-miR-449a-5p
